# ASB15-AS1

Organism: Homo sapiens
Source: Enrichr library lncHUB lncRNA Co-Expression
Set type: genes whose expression correlates most with the named gene across public RNA-seq samples
Resource: https://amp.pharm.mssm.edu/lnchub/

Genes (100):
- ABRA (actin binding Rho activating protein)
- ACTA1 (actin alpha 1, skeletal muscle)
- ACTN2 (actinin alpha 2)
- ACTN3 (actinin alpha 3)
- AGBL1 (AGBL carboxypeptidase 1)
- AMPD1 (adenosine monophosphate deaminase 1)
- ANKRD23 (ankyrin repeat domain 23)
- ANKRD39 (ankyrin repeat domain 39)
- APOBEC2 (apolipoprotein B mRNA editing enzyme catalytic subunit 2)
- ART1 (ADP-ribosyltransferase 1)
- ASB12 (ankyrin repeat and SOCS box containing 12)
- ASB15 (ankyrin repeat and SOCS box containing 15)
- ATP2A1 (ATPase sarcoplasmic/endoplasmic reticulum Ca2+ transporting 1)
- C10orf71 (chromosome 10 open reading frame 71)
- C4orf54 (chromosome 4 open reading frame 54)
- CA3 (carbonic anhydrase 3)
- CACNA1S (calcium voltage-gated channel subunit alpha1 S)
- CACNG1 (calcium voltage-gated channel auxiliary subunit gamma 1)
- CASQ1 (calsequestrin 1)
- CAVIN4 (caveolae associated protein 4)
- CKM (creatine kinase, M-type)
- CLCN1 (chloride voltage-gated channel 1)
- CMYA5 (cardiomyopathy associated 5)
- COX6A2 (cytochrome c oxidase subunit 6A2)
- CSRP3 (cysteine and glycine rich protein 3)
- DHRS7C (dehydrogenase/reductase 7C)
- DUSP13B (dual specificity phosphatase 13B)
- DUSP29 (dual specificity phosphatase 29)
- FBP2 (fructose-bisphosphatase 2)
- FBXO40 (F-box protein 40)
- FEM1A (fem-1 homolog A)
- FGF6 (fibroblast growth factor 6)
- FITM1 (fat storage inducing transmembrane protein 1)
- FSD2 (fibronectin type III and SPRY domain containing 2)
- KBTBD13 (kelch repeat and BTB domain containing 13)
- KCNA7 (potassium voltage-gated channel subfamily A member 7)
- KLHL31 (kelch like family member 31)
- KLHL33 (kelch like family member 33)
- KLHL40 (kelch like family member 40)
- KLHL41 (kelch like family member 41)
- LDB3 (LIM domain binding 3)
- LMOD2 (leiomodin 2)
- LMOD3 (leiomodin 3)
- LRRC30 (leucine rich repeat containing 30)
- LRRC39 (leucine rich repeat containing 39)
- LSMEM1 (leucine rich single-pass membrane protein 1)
- MB (myoglobin)
- MSS51 (MSS51 mitochondrial translational activator)
- MYADML2 (myeloid associated differentiation marker like 2)
- MYBPC1 (myosin binding protein C1)
- MYBPC2 (myosin binding protein C2)
- MYF6 (myogenic factor 6)
- MYH13 (myosin heavy chain 13)
- MYH2 (myosin heavy chain 2)
- MYH6 (myosin heavy chain 6)
- MYH7 (myosin heavy chain 7)
- MYL1 (myosin light chain 1)
- MYL2 (myosin light chain 2)
- MYL3 (myosin light chain 3)
- MYLK2 (myosin light chain kinase 2)
- MYO18B (myosin XVIIIB)
- MYOM1 (myomesin 1)
- MYOM2 (myomesin 2)
- MYOT (myotilin)
- MYOZ1 (myozenin 1)
- MYOZ2 (myozenin 2)
- MYOZ3 (myozenin 3)
- MYPN (myopalladin)
- NEB (nebulin)
- NRAP (nebulin related anchoring protein)
- NT5C1A (5'-nucleotidase, cytosolic IA)
- PGAM2 (phosphoglycerate mutase 2)
- PPP1R27 (protein phosphatase 1 regulatory subunit 27)
- PPP1R3A (protein phosphatase 1 regulatory subunit 3A)
- PRKAG3 (protein kinase AMP-activated non-catalytic subunit gamma 3)
- RPL3L (ribosomal protein L3 like)
- SCN4A (sodium voltage-gated channel alpha subunit 4)
- SLN (sarcolipin)
- SMCO1 (single-pass membrane protein with coiled-coil domains 1)
- SMPX (small muscle protein X-linked)
- SMTNL1 (smoothelin like 1)
- SMYD1 (SET and MYND domain containing 1)
- SRL (sarcalumenin)
- STAC3 (SH3 and cysteine rich domain 3)
- STRIT1 (small transmembrane regulator of ion transport 1)
- SYPL2 (synaptophysin like 2)
- TCAP (titin-cap)
- TMEM182 (transmembrane protein 182)
- TMOD4 (tropomodulin 4)
- TNNC1 (troponin C1, slow skeletal and cardiac type)
- TNNC2 (troponin C2, fast skeletal type)
- TNNI2 (troponin I2, fast skeletal type)
- TRDN (triadin)
- TTN (titin)
- TXLNB (taxilin beta)
- UCP3 (uncoupling protein 3)
- UNC45B (unc-45 myosin chaperone B)
- XIRP1 (xin actin binding repeat containing 1)
- XIRP2 (xin actin binding repeat containing 2)
- YIPF7 (Yip1 domain family member 7)
